GO term: response to interleukin-12
Species: Rattus norvegicus
Database: Gene Ontology annotations
Description: Any process that results in a change in state or activity of a cell or an organism (in terms of movement, secretion, enzyme production, gene expression, etc.) as a result of an interleukin-12 stimulus.
Identifier: GO:0070671
Synonyms: response to IL-12
Parent terms: is a response to cytokine
Child terms with annotated genes: cellular response to interleukin-12 (12)
Aspect: biological process
Evidence codes: IEA electronic annotation; ISO sequence orthology

Genes annotated directly (4):
- Ticam2 (TIR domain containing adaptor molecule 2): involved in, ISO
- Nfkbiz (NFKB inhibitor zeta): involved in, IEA; ISO
- Jak2 (Janus kinase 2): involved in, IEA; ISO
- Ripk2 (receptor-interacting serine-threonine kinase 2): acts upstream of or within, ISO

Further genes annotated to more specific terms (11):
- Cd47 (Cd47 molecule)
- Ifng (interferon gamma)
- Il12a (interleukin 12A)
- Il12b (interleukin 12B)
- Il12rb1 (interleukin 12 receptor subunit beta 1)
- Il12rb2 (interleukin 12 receptor subunit beta 2)
- Plcb1 (phospholipase C beta 1)
- Sirpa (signal-regulatory protein alpha)
- Stat1 (signal transducer and activator of transcription 1)
- Stat4 (signal transducer and activator of transcription 4)
- Tyk2 (tyrosine kinase 2)
